MESORIDAZINE
Homo sapiens, Harmonizome dataset DGIdb Drug Targets 2026

Link: https://dgidb.org/results?searchType=drug&searchTerms=MESORIDAZINE
Set type: drug
Association: protein-drug associations by data aggregation and curation
Measurement: association by data aggregation

Genes (7):
- DRD2 (dopamine receptor D2)
- HTR2A (5-hydroxytryptamine receptor 2A)
- DRD3 (dopamine receptor D3)
- HTR2C (5-hydroxytryptamine receptor 2C)
- HTR1A (5-hydroxytryptamine receptor 1A)
- DRD1 (dopamine receptor D1)
- EHMT2 (euchromatic histone lysine methyltransferase 2)
